microRNA set: CoA hydrolase activity
Species: Homo sapiens
Database: miEAA, miRPathDB GO Molecular function mature

microRNAs (1):
hsa-miR-548as-3p
